Familial prostate cancer ORPHA:1331
Homo sapiens, Enrichr library Orphanet Augmented 2021

Set type: genes associated with a disease
Resource: http://www.orphadata.org/

Genes (112):
- ARHGAP11A (Rho GTPase activating protein 11A)
- ASPM (assembly factor for spindle microtubules)
- ATAD2 (ATPase family AAA domain containing 2)
- AURKA (aurora kinase A)
- BAZ1A (bromodomain adjacent to zinc finger domain 1A)
- BRCA1 (BRCA1 DNA repair associated)
- BRCA2 (BRCA2 DNA repair associated)
- BRIP1 (BRCA1 interacting DNA helicase 1)
- BUB1 (BUB1 mitotic checkpoint serine/threonine kinase)
- BUB1B (BUB1 mitotic checkpoint serine/threonine kinase B)
- CCNB2 (cyclin B2)
- CD2AP (CD2 associated protein)
- CDC25C (cell division cycle 25C)
- CDC6 (cell division cycle 6)
- CDCA2 (cell division cycle associated 2)
- CDK1 (cyclin dependent kinase 1)
- CENPE (centromere protein E)
- CENPF (centromere protein F)
- CENPI (centromere protein I)
- CENPU (centromere protein U)
- CEP152 (centrosomal protein 152)
- CEP55 (centrosomal protein 55)
- CHEK1 (checkpoint kinase 1)
- CHEK2 (checkpoint kinase 2)
- CIP2A (cellular inhibitor of PP2A)
- CKAP2L (cytoskeleton associated protein 2L)
- CLSPN (claspin)
- DARS2 (aspartyl-tRNA synthetase 2, mitochondrial)
- DDIAS (DNA damage induced apoptosis suppressor)
- DEPDC1 (DEP domain containing 1)
- DIAPH3 (diaphanous related formin 3)
- DLGAP5 (DLG associated protein 5)
- DTL (denticleless E3 ubiquitin protein ligase adapter)
- E2F8 (E2F transcription factor 8)
- ECT2 (epithelial cell transforming 2)
- ELAC2 (elaC ribonuclease Z 2)
- EPHB2 (EPH receptor B2)
- ERCC6L (ERCC excision repair 6 like DNA helicase)
- ERI2 (ERI1 exoribonuclease family member 2)
- ESCO2 (establishment of sister chromatid cohesion N-acetyltransferase 2)
- ESPL1 (extra spindle pole bodies like 1, separase)
- EXO1 (exonuclease 1)
- FANCD2 (FA complementation group D2)
- FANCI (FA complementation group I)
- FIRRM (FIGNL1 interacting regulator of recombination and mitosis)
- FRRS1 (ferric chelate reductase 1)
- GEN1 (GEN1 structure-specific endonuclease)
- GINS1 (GINS complex subunit 1)
- HELLS (helicase, lymphoid specific)
- HJURP (Holliday junction recognition protein)
- HMMR (hyaluronan mediated motility receptor)
- HNF1B (HNF1 homeobox B)
- HOXB13 (homeobox B13)
- KIF11 (kinesin family member 11)
- KIF14 (kinesin family member 14)
- KIF18A (kinesin family member 18A)
- KIF20A (kinesin family member 20A)
- KIF20B (kinesin family member 20B)
- KIF23 (kinesin family member 23)
- KIF24 (kinesin family member 24)
- KIF4A (kinesin family member 4A)
- KNL1 (kinetochore scaffold 1)
- KNTC1 (kinetochore associated 1)
- MASTL (microtubule associated serine/threonine kinase like)
- MCM10 (minichromosome maintenance 10 replication initiation factor)
- MCM8 (minichromosome maintenance 8 homologous recombination repair factor)
- MELK (maternal embryonic leucine zipper kinase)
- MKI67 (marker of proliferation Ki-67)
- MSMB (microseminoprotein beta)
- MSR1 (macrophage scavenger receptor 1)
- MTBP (MDM2 binding protein)
- MTFR2 (mitochondrial fission regulator 2)
- NBN (nibrin)
- NCAPG (non-SMC condensin I complex subunit G)
- NCAPH (non-SMC condensin I complex subunit H)
- NDC80 (NDC80 kinetochore complex component)
- NEIL3 (nei like DNA glycosylase 3)
- NEK2 (NIMA related kinase 2)
- NUF2 (NUF2 component of NDC80 kinetochore complex)
- NUP107 (nucleoporin 107)
- NUP155 (nucleoporin 155)
- NUP37 (nucleoporin 37)
- NUSAP1 (nucleolar and spindle associated protein 1)
- ORC1 (origin recognition complex subunit 1)
- PARPBP (PARP1 binding protein)
- PCLAF (PCNA clamp associated factor)
- PLK4 (polo like kinase 4)
- POLD3 (DNA polymerase delta 3, accessory subunit)
- POLE2 (DNA polymerase epsilon 2, accessory subunit)
- POLQ (DNA polymerase theta)
- PRIM2 (DNA primase subunit 2)
- QTRT2 (queuine tRNA-ribosyltransferase accessory subunit 2)
- RAD51AP1 (RAD51 associated protein 1)
- RBBP8 (RB binding protein 8, endonuclease)
- RFWD3 (ring finger and WD repeat domain 3)
- RNASEL (ribonuclease L)
- RRM2 (ribonucleotide reductase regulatory subunit M2)
- RUMY1 (regulator of UNG2 and MKLN1 interacting yippee protein 1)
- RUMY4 (RUMY family member 4)
- SGO1 (shugoshin 1)
- SGO2 (shugoshin 2)
- SHCBP1 (SHC binding and spindle associated 1)
- SKA1 (spindle and kinetochore associated complex subunit 1)
- SKA3 (spindle and kinetochore associated complex subunit 3)
- SMC4 (structural maintenance of chromosomes 4)
- SRD5A2 (steroid 5 alpha-reductase 2)
- STIL (STIL centriolar assembly protein)
- TOP2A (DNA topoisomerase II alpha)
- TRIP13 (thyroid hormone receptor interactor 13)
- TTF2 (transcription termination factor 2)
- TTK (TTK protein kinase)
- UMPS (uridine monophosphate synthetase)
